Organism: Homo sapiens
Source: Harmonizome dataset GeneSigDB Published Gene Signatures
Set type: PubMedID
Association: gene-PubMedID associations by PubMedID of publication reporting gene signature
Measurement: association by data aggregation

Genes (38):
DMAC2L, C5, EPHX2, CTSK, ALDH1A1, EPS8, ANXA8, MSN, ITPRID2, CSTB, BST2, PMP22, NDUFB7, RCN1, PXDN, GBP1, ALDOC, ECM1, H2AC18, NREP, MPP3, FBN1, C2, MST1, ARHGEF2,
CYBA, BCAT1, LAMA4, LMF2, CLIC1, MT1X, LOXL1, COL5A2, F11, MYL9, CLOCK, IGFBP5, KLF5

Set: 15897887-Table2
Study: PMID:15897887
Link: http://genesigdb.org/genesigdb/signaturedetail.jsp?signatureId=15897887-Table2
